GO0051000 positive regulation of nitric oxide synthase activity
Homo sapiens, miEAA, miRWalk GO mature

microRNAs (58):
- hsa-let-7a-5p
- hsa-let-7b-5p
- hsa-let-7g-5p
- hsa-miR-1-3p
- hsa-miR-106b-3p
- hsa-miR-107
- hsa-miR-124-3p
- hsa-miR-125b-5p
- hsa-miR-126-3p
- hsa-miR-130a-3p
- hsa-miR-138-5p
- hsa-miR-142-3p
- hsa-miR-143-3p
- hsa-miR-148b-3p
- hsa-miR-149-3p
- hsa-miR-155-5p
- hsa-miR-16-5p
- hsa-miR-181a-5p
- hsa-miR-181b-5p
- hsa-miR-181c-5p
- hsa-miR-185-5p
- hsa-miR-18a-3p
- hsa-miR-18a-5p
- hsa-miR-18b-5p
- hsa-miR-192-5p
- hsa-miR-193b-3p
- hsa-miR-199b-5p
- hsa-miR-19a-3p
- hsa-miR-19b-3p
- hsa-miR-206
- hsa-miR-20a-5p
- hsa-miR-20b-5p
- hsa-miR-215-5p
- hsa-miR-217-5p
- hsa-miR-22-3p
- hsa-miR-221-3p
- hsa-miR-222-3p
- hsa-miR-223-3p
- hsa-miR-26a-5p
- hsa-miR-26b-5p
- hsa-miR-29b-3p
- hsa-miR-302a-3p
- hsa-miR-302b-3p
- hsa-miR-302c-3p
- hsa-miR-302d-3p
- hsa-miR-30a-5p
- hsa-miR-324-5p
- hsa-miR-335-5p
- hsa-miR-33a-5p
- hsa-miR-424-5p
- hsa-miR-451a
- hsa-miR-519c-3p
- hsa-miR-615-3p
- hsa-miR-622
- hsa-miR-877-3p
- hsa-miR-92a-3p
- hsa-miR-96-5p
- hsa-miR-98-5p
